peroxisome biogenesis disorder 12A
Xenopus laevis, Alliance of Genome Resources disease annotations

A Zellweger syndrome that has material basis in homozygous mutation in the PEX19 gene on chromosome 1q23.

Identifier: DOID:0080486
Synonyms: PBD12A; peroxisome biogenesis disorder 12A (Zellweger)
Parent terms: is a peroxisomal biogenesis disorder; is a Zellweger syndrome
Evidence codes: IEA electronic annotation

Associated genes (2):
- pex19.L (peroxisomal biogenesis factor 19 L homeolog): implicated via orthology, IEA based on PEX19 (Hsa)
- pex19.S (peroxisomal biogenesis factor 19 S homeolog): implicated via orthology, IEA based on PEX19 (Hsa)
